Organism: Homo sapiens
Source: Harmonizome dataset Achilles Cell Line Gene Essentiality Profiles
Set type: cell line
Association: gene-cell line associations by sensitivity of cell line to gene knockdown
Measurement: relative cell proliferation

Increased fitness (287):
NCOA2, HSF1, PPP2R2D, SUPT16H, RPGRIP1, ACSL3, ZNF433, FBXW2, ACTR6, PSMC5, NLK, PRDM10, ANKRD17, ARRB1, KRT17, RDH5, PHACTR1, PLS3, FKBP9, AGAP2, ZMYM1, CBLL1, FOXA1, ZNF234, GFUS,
ALDOA, MCM5, TMEM94, HIPK1, CCNL1, GNA14, PLXNA3, GHSR, HNRNPU, GNG7, CHI3L2, CRLF3, KRT1, SMU1, CDC14C, C17orf75, RPL5, ELL, CAPN11, PSMC4, RUVBL2, ESM1, NFATC3, SLC10A4, SFPQ,
SLC6A20, PLOD2, HERC1, MAX, ARSA, POFUT1, PCDHA2, RHOJ, AJAP1, MS4A2, PCDHA8, VIM, NUP205, LDHB, ACTB, PCDHA6, MRRF, HSPA14, GPR151, SELE, PAQR6, ATP8A2, LSM2, ELP1, HNF4G,
EEF1D, ERH, REXO2, VHL, UPF1, GPN3, POLR2I, SEPTIN3, PPP1R8, NMNAT1, HS6ST1, OR8A1, COX11, HNRNPM, RPA3, CBFA2T3, SLC4A2, XIAP, SPINK2, CNTFR, PSMA2, RTF1, CCNE2, STAT6, HLA-DRB3,
SIRT7, DDX52, CWC15, TARDBP, URM1, WDR90, PRPF38B, PCDHGA5, PCDHA10, DLST, ARAP1, CXCR2, KISS1R, PCYOX1, NUMBL, ZBTB3, HSDL2, TCERG1L, SF3A1, MT1F, CALN1, LSM4, RPS6KB1, EIF2AK3, QTRT2,
CDC40, HGS, LAD1, RICTOR, KDM4A, PRKCI, PSMD2, SLC35F2, CTNNBL1, PIR-FIGF, PI4KB, WDR33, PNPT1, TTLL1, FDPS, ACADL, TRPV6, LILRP2, KCNK10, ITGA3, HCAR2, KRT13, DPEP2, DHX38, PPP4C,
POLR2C, ZNF197, GRIN3A, LMO4, NAPSA, DNAJB12, SUPT6H, H2AC6, SLC12A3, PNP, AP2S1, OR52B2, ACR, SUPT5H, HTR2B, EMSY, ICAM5, TOMM40, ECI2, PUF60, CCR1, YEATS4, ZNF835, PTPRF, HDAC1,
CHUK, UGT2B17, DHX29, EGLN2, TCEA3, NEDD8, TEX30, RBPJ, HES4, ZNF711, MEX3B, TNFSF14, ANXA4, RERG, IL27RA, LYZL1, EGFL7, SLC9A8, OR52L1, EIF4G1, SSBP4, WNT9B, LGR6, SNRPC, POLB,
FOXL1, POLR2E, MYH7, MYBBP1A, ZNF689, ATP6V0C, ZSCAN5A, SLC36A1, GK5, RPL23AP64, SOAT2, SEC22C, IGF1R, H3C1, MDH1B, TAF3, EGFR, HSP90B1, FOXD3, SF3B3, PLA2G7, ZNF250, LSM3, PMPCB, RGS1,
SEM1, C8A, DNAJC10, NCBP1, STAT3, RTRAF, NSD2, GAPDH, SPATA8, TRIM50, RLIM, TAS2R14, AFP, SIN3A, RPS14, PCDHGA11, PPP2R3A, LIMS1, BCHE, AIF1L, OGFR, SLC2A3, KCNE1, GSDME, ZC3HAV1,
RASL10B, SYT10, TRIM13, ST7, ZBTB45, DNM1P46, PYCR2, PDPK1, NAPEPLD, CARD9, VAPA, ERBB2, ASGR1, POU2F2, RPS25, STK32C, MTMR12, FXR2, UBAP2, TLR4, ERCC6L, EIF2S2, LPCAT2, CST11, OPN5,
STK3, SRRT, AKR7L, R3HDM2, TAF13, DPP7, BCR, CSTB, BAG6, DNAH5, SPIB, HADHB

Decreased fitness (180):
SLC39A12, GBA2, FBXL2, MET, LAMP2, SLC22A7, BCAT1, PRKAR1A, NODAL, GLP1R, ZNF613, CYP4A22, TRPM1, AP4S1, PAQR4, HSD3BP4, ENTPD3, SNTB1, ASF1B, GAB1, ENTPD5, LTB, MERTK, ADRB2, EN2,
CPM, SLC12A5, PCDHGA2, MYBL1, SNX1, GPR160, ARHGAP24, KLRB1, INSR, DNA2, AMPD3, ME2, CEBPZ, LIG4, MYF6, SLC10A2, MFN1, NCS1, IL7R, OR4D1, TRIM27, ZZEF1, PGM5, CNGA3, CHRNG,
CLCA4, CABP4, IL13, DPF2, DEFA3, ARL1, NDUFB4, ITGA2B, SEMA5A, HOXC11, LYPLA1, UMODL1, NSD3, USP30, ZNF514, GRAP, GVINP1, GNPAT, CPA4, APOBEC3H, TBL1XR1, TTC23, UBL3, NCAPD2, GCLC,
PLAGL1, ADARB2, GRM8, ZNF174, HEMK1, STIL, OR7E91P, PARP16, ARHGAP17, LMNA, ALG1L2, SALL1, ARID1B, SYNPR, GUCY2C, CYP3A43, SMS, KDM2A, ZNF555, MYLIP, GRK4, PPP1R3A, ROBO3, RBM5, ZFAND3,
KCNA6, SAR1B, B3GNT5, ARPC5, SNTB2, CYP27C1, SLC9A2, THRAP3, MAP6, SLC16A5, ITGAV, HLA-DQA1, KIR3DL3, PRKCSH, LANCL2, CABP5, PSMA8, ERCC6, MSH2, CRP, TIPE2, FLT1, FGD1, MADD, IL12A,
NR5A1, HTRA4, HBD, SLC6A18, SUCLG2, SDS, NDUFA2, HSPA1A, TAAR2, CCR7, IL2RA, ANGPT2, RPS6KC1, TUSC2, ERVW-1, EZR, NPTN, ALG12, PHOX2A, GDF15, G3BP2, PTGR2, PLOD3, PGAM1, VILL,
DMAP1, HOXA6, IDH2, SERPINA2, SLC10A3, USP1, PPIA, UGT1A3, MDFI, TCL1A, PRODH, ZNF587, BRMS1, GLIS1, CCL7, DSCAM, ZNF140, RPP25, TNFSF11, CNGA1, CBX6, ULK2, TRIM68, BMP2K, GTF2A2,
SLC16A6, MICAL2, ICAM4, SLC26A2, ZSCAN20

Set: SNU1105
cell line derived from central_nervous_system (Cancer Cell Line Encyclopedia)
